Organism: Bos taurus
Source: Gene Ontology annotations
Aspect: biological process
Evidence codes: ISS sequence or structural similarity

Genes annotated directly (1):
- PHB2 (prohibitin 2): involved in, ISS

GO term: regulation of cytochrome-c oxidase activity
Any process that modulates the frequency, rate or extent of cytochrome-c oxidase activity.
Identifier: GO:1904959
Synonyms: regulation of cytochrome c oxidase activity; regulation of NADH cytochrome c oxidase
Parent terms: is a regulation of proton transport; is a regulation of transmembrane transporter activity; is a regulation of oxidoreductase activity
